# early endosome membrane

Organism: Homo sapiens
Source: Harmonizome dataset COMPARTMENTS Text-mining Protein Localization Evidence Scores
Set type: cellular component
Association: protein-cellular component associations from automated text-mining of biomedical literature
Measurement: association by text-mining

The lipid bilayer surrounding an early endosome. (Gene Ontology, GO_0031901)

Genes (40):
RAB15, EEA1, USE1, NSG1, RAB11FIP1, RAB5B, S100A10, VPS45, SCAMP1, ANXA2, PIK3R4, SNX2, DHRS2, STAM, POU2F3, STX8, CLINT1, MYO5B, SNX1, USF2, SLC11A1, VPS35, GRIP1, VAMP8, TFRC,
PIGR, NEXN, RAB5A, SLC11A2, FLOT1, VAMP3, PIK3C3, PPIA, RAB1A, TSG101, EPS15, ANXA1, IGF2R, TF, NSF
